# secondary metabolite production: abnormal

Organism: Candida albicans SC5314
Source: Candida Genome Database phenotype annotations

The production of secondary metabolites, which are compounds that are not directly involved in normal growth, development or reproduction.

Genes whose perturbation gives this phenotype (2):
- CFL1 (Cfl1p): null, homozygous diploid, classical genetics, fails to produce reactive oxygen species upon hyphal morphogenesists PMID:39529282
- SMF11: null, homozygous diploid, classical genetics, fails to produce reactive oxygen species upon hyphal morphogenesists PMID:39529282
